# progressive leukoencephalopathy with ovarian failure

Organism: Rattus norvegicus
Source: Rat Genome Database disease ontology annotations
Evidence codes: ISO sequence orthology

An leukodystrophy characterized by loss of motor and cognitive skills, usually with onset in young adulthood, that has material basis in compound heterozygous mutation in the AARS2 gene on chromosome 6p21.

Genes annotated directly (1):
- Aars2 (alanyl-tRNA synthetase 2, mitochondrial): ISO from OMIM; ISO from ClinVar PMID:21549344

Identifier: DOID:0070396
Synonyms: LKENP
Parent terms: is a autosomal recessive disease; is a leukodystrophy; is a ovarian disease; is a Leukoencephalopathies
